SH2D4B (Homo sapiens): relations recorded in MSigDB transcription factor motif sets

SH2D4B has its expression controlled by HNF1A; LEF1.